Organism: Macaca mulatta
Source: Gene Ontology annotations
Aspect: biological process
Evidence codes: IBA biological aspect of ancestor; IEA electronic annotation

Genes annotated directly (2):
- TMEM64 (transmembrane protein 64): involved in, IBA
- TNFSF11 (TNF superfamily member 11): involved in, IBA; IEA

Genes annotated directly: involved in, IEA (18):
CCR1 CORO1C CSF1 DLK1 EEIG1 IFNG IL12B IL17A IL23A NOTCH2 POU4F1 POU4F2 PPARGC1B TM4SF19 TNF TNFRSF11A TRAF6 TREM2

GO term: positive regulation of osteoclast differentiation
Any process that activates or increases the frequency, rate or extent of osteoclast differentiation.
Identifier: GO:0045672
Synonyms: up regulation of osteoclast differentiation; up-regulation of osteoclast differentiation; upregulation of osteoclast differentiation
Parent terms: is a positive regulation of myeloid leukocyte differentiation; is a regulation of osteoclast differentiation
Regulates: positively regulates osteoclast differentiation
